Organism: Homo sapiens
Source: miEAA, GO Annotations indirect mature

microRNAs (140):
- hsa-miR-1-3p
- hsa-miR-1205
- hsa-miR-1237-3p
- hsa-miR-1237-5p
- hsa-miR-1247-3p
- hsa-miR-1248
- hsa-miR-1253
- hsa-miR-1262
- hsa-miR-1275
- hsa-miR-1276
- hsa-miR-1286
- hsa-miR-1288-3p
- hsa-miR-129-5p
- hsa-miR-1296-3p
- hsa-miR-133a-3p
- hsa-miR-133b
- hsa-miR-136-5p
- hsa-miR-142-3p
- hsa-miR-144-5p
- hsa-miR-16-5p
- hsa-miR-1825
- hsa-miR-23a-3p
- hsa-miR-26b-3p
- hsa-miR-26b-5p
- hsa-miR-28-5p
- hsa-miR-296-5p
- hsa-miR-3139
- hsa-miR-3153
- hsa-miR-3194-5p
- hsa-miR-324-5p
- hsa-miR-328-3p
- hsa-miR-331-3p
- hsa-miR-335-5p
- hsa-miR-34a-5p
- hsa-miR-3606-3p
- hsa-miR-361-3p
- hsa-miR-3613-3p
- hsa-miR-3680-3p
- hsa-miR-3908
- hsa-miR-3914
- hsa-miR-3928-3p
- hsa-miR-3937
- hsa-miR-3942-5p
- hsa-miR-3943
- hsa-miR-4251
- hsa-miR-4281
- hsa-miR-4282
- hsa-miR-4314
- hsa-miR-4316
- hsa-miR-4418
- hsa-miR-4426
- hsa-miR-4434
- hsa-miR-4446-3p
- hsa-miR-4447
- hsa-miR-4472
- hsa-miR-4480
- hsa-miR-4488
- hsa-miR-4492
- hsa-miR-4498
- hsa-miR-4505
- hsa-miR-450b-5p
- hsa-miR-4516
- hsa-miR-4525
- hsa-miR-4647
- hsa-miR-4652-3p
- hsa-miR-4662b
- hsa-miR-4665-5p
- hsa-miR-4668-5p
- hsa-miR-4676-5p
- hsa-miR-4687-3p
- hsa-miR-4697-5p
- hsa-miR-4701-3p
- hsa-miR-4703-5p
- hsa-miR-4710
- hsa-miR-4722-5p
- hsa-miR-4723-5p
- hsa-miR-4731-5p
- hsa-miR-4743-3p
- hsa-miR-4763-5p
- hsa-miR-4766-3p
- hsa-miR-4768-3p
- hsa-miR-4786-3p
- hsa-miR-484
- hsa-miR-490-3p
- hsa-miR-497-3p
- hsa-miR-5001-5p
- hsa-miR-5008-5p
- hsa-miR-5010-5p
- hsa-miR-507
- hsa-miR-509-3-5p
- hsa-miR-509-5p
- hsa-miR-511-5p
- hsa-miR-513a-3p
- hsa-miR-513b-3p
- hsa-miR-513c-3p
- hsa-miR-526b-5p
- hsa-miR-557
- hsa-miR-5587-3p
- hsa-miR-5698
- hsa-miR-5699-5p
- hsa-miR-5703
- hsa-miR-574-5p
- hsa-miR-575
- hsa-miR-578
- hsa-miR-5787
- hsa-miR-6081
- hsa-miR-6085
- hsa-miR-6089
- hsa-miR-625-5p
- hsa-miR-637
- hsa-miR-6733-5p
- hsa-miR-6736-5p
- hsa-miR-6739-5p
- hsa-miR-6770-5p
- hsa-miR-6776-5p
- hsa-miR-6814-5p
- hsa-miR-6825-5p
- hsa-miR-6830-3p
- hsa-miR-6846-5p
- hsa-miR-6848-5p
- hsa-miR-6858-3p
- hsa-miR-6861-5p
- hsa-miR-6867-5p
- hsa-miR-6868-3p
- hsa-miR-6870-5p
- hsa-miR-6890-3p
- hsa-miR-6894-3p
- hsa-miR-7-5p
- hsa-miR-708-5p
- hsa-miR-7106-5p
- hsa-miR-7111-5p
- hsa-miR-744-5p
- hsa-miR-762
- hsa-miR-765
- hsa-miR-766-5p
- hsa-miR-7974
- hsa-miR-873-5p
- hsa-miR-874-5p
- hsa-miR-889-5p
- hsa-miR-92b-3p

microRNA set: regulation of potassium ion transmembrane transport (GO:1901379)
